Organism: Mus musculus (genes given as human orthologs)
Source: Harmonizome dataset MPO Gene-Phenotype Associations
Set type: phenotype
Association: gene-phenotype associations from phenotyping studies of knockout mice
Measurement: association by various assays depending on phenotype

Genes (11):
BACH2, LAIR1, UNC93B1, DCK, RASGRP1, FBXO7, PTPN22, SYTL1, SYK, WDTC1, CXCR2

Gene set: increased cd4-positive, alpha-beta memory t cell number
increased number of CD4-positive, alpha-beta long-lived T cells with the phenotype CD45RO-positive and CD127-positive, or also described as being CD25-negative, CD44-high, and CD122- high (Mammalian Phenotype Ontology, MP_0010835)
Link: http://www.informatics.jax.org/searches/Phat.cgi?id=MP:0010835
